Organism: Homo sapiens
Source: miEAA, miRWalk Pathways mature

microRNAs (67):
hsa-let-7a-5p, hsa-miR-18a-3p, hsa-miR-193b-3p, hsa-miR-17-5p, hsa-miR-769-5p, hsa-miR-34a-5p, hsa-miR-877-3p, hsa-miR-16-5p, hsa-miR-423-5p, hsa-miR-20a-5p, hsa-miR-378a-5p, hsa-miR-1301-3p, hsa-miR-1229-3p, hsa-miR-98-5p, hsa-miR-1-3p, hsa-miR-23a-3p, hsa-miR-335-5p, hsa-miR-221-3p, hsa-miR-29a-3p, hsa-miR-193a-3p, hsa-miR-93-3p, hsa-miR-324-5p, hsa-miR-450b-5p, hsa-miR-425-5p, hsa-miR-33b-5p,
hsa-miR-100-5p, hsa-miR-324-3p, hsa-miR-10a-5p, hsa-miR-19b-3p, hsa-miR-17-3p, hsa-miR-125a-5p, hsa-miR-93-5p, hsa-miR-28-5p, hsa-miR-30b-5p, hsa-miR-96-5p, hsa-miR-330-5p, hsa-miR-23b-3p, hsa-miR-148b-3p, hsa-miR-155-5p, hsa-miR-10b-5p, hsa-miR-125a-3p, hsa-miR-125b-5p, hsa-miR-24-3p, hsa-miR-124-3p, hsa-let-7e-5p, hsa-miR-3176, hsa-miR-197-3p, hsa-miR-30c-5p, hsa-miR-744-5p, hsa-let-7g-5p,
hsa-miR-1180-3p, hsa-miR-26b-5p, hsa-miR-615-3p, hsa-miR-186-5p, hsa-let-7b-5p, hsa-let-7i-5p, hsa-miR-484, hsa-miR-29b-3p, hsa-miR-215-5p, hsa-miR-320a-3p, hsa-miR-142-3p, hsa-miR-27a-3p, hsa-miR-30a-5p, hsa-miR-192-5p, hsa-miR-92a-3p, hsa-miR-342-3p, hsa-miR-26a-5p

microRNA set: P02738 De novo purine biosynthesis
